# hereditary spastic paraplegia 8

Organism: Mus musculus
Source: Alliance of Genome Resources disease annotations
Evidence codes: IEA electronic annotation; TAS traceable author statement

A hereditary spastic paraplegia that has material basis in mutation in the KIAA0196 gene on chromosome 8q24.

Associated genes (1):
- Washc5 (WASH complex subunit 5): implicated via orthology, IEA based on WASHC5 (Hsa)

Shown not to apply (1):
- Washc5 : not implicated, TAS (Washc5<tm1.2Cbee>) PMID:26572744

Identifier: DOID:0110823
Synonyms: autosomal dominant spastic paraplegia 8; autosomal dominant spastic paraplegia type 8; spastic paraplegia 8; spastic paraplegia type 8; SPG 8; SPG8
Parent terms: is a autosomal dominant disease; is a hereditary spastic paraplegia
